# Scrapie

Organism: Homo sapiens
Source: Harmonizome dataset DISEASES Text-mining Gene-Disease Association Evidence Scores 2025
Set type: disease
Association: gene-disease associations from automated text-mining of biomedical literature
Measurement: association by text-mining

Genes (337):
PRNP MSMB SPRN PRND SCN2A SNCA APP RPSA HTT SCRG1 GFAP AIF1 TARDBP FYN TMEM154 STIP1 SOD1 HSPA4 PEPD MAPT PDIA3 PXDNL PXDN BACE1 FLOT1
PLGLB1 RBFOX3 DNAJB1 ACTB IAPP ALB CR2 FUS SSBP1 HSPA8 ADAM10 HSP90B1 PSEN1 IL1B APOE TTR GAPDH HSPA5 ENO2 HSP90AA1 SYP OR52W1 TREM2 LTBR CLU
CASP3 ERI3 HSP90AB1 CPEB1 MGRN1 TNF NGF TXNDC9 PADI2 STMN2 SPECC1 OR56B4 SERPINA3 SNAP25 MAP2 BDNF NWD2 MAN2A1 YWHAQ SLC39A5 TSG101 IL6 ADGRG6 CTSD PRKN
SYN1 SLC39A14 PINK1 NEFL CFL1 IL1A CAV1 TFRC C1QA MBP OR56A3 SQSTM1 SNCAIP CDK5 CANX ADGRL3 DNAH8 AHSP C9orf72 CTSS ATG5 SLC11A2 CFL2 OR56A1 CX3CR1
ITGAX CTRB2 SLC39A10 BSPH1 BCL2 APLP1 CTRB1 LAMP1 PLK3 CP CYCS IL34 PGA5 CALB1 PRR4 S100B OR56A4 CD68 YWHAB PARK7 PLG CREB1 ITM2B DLG4 ATF6
YWHAG PRSS57 PSEN2 ITGAM LTB AKT1 INS CSF1R FLOT2 B2M OR52B2 ATXN3L TP53 FAM229B IFNG GP2 HSPA1B TPPP TLR2 GPC1 PLD1 CALM3 THY1 ATXN1 SH2D3C
PAICS SLC39A6 LRP1 STEAP3 TLR4 ADAM17 HSPD1 MKLN1 NTRK2 HSPA13 TH DNAJC1 RAB11A SYN2 GSK3B NCSTN JUN PVALB MAPK3 GRM5 TGFB1 LIMK1 CALML4 GOLPH3 IL10
CCL5 GDNF APLP2 ADAM9 GRB2 XBP1 CALML6 PIGQ SRC CALML3 CALML5 CTSB EIF2AK2 CPNE8 CSN1S1 GRIN2D CD4 CXCL10 NEFH ATXN3 C1QB MAP1B BECN1 CCR5 ATRN
MTOR GRIN2B EEA1 GRIA2 CCL2 NES LAMP2 ERVW-1 ACO1 CD55 SH2D3A CD9 A2M DNM1L LGALS4 VPS35 CCL19 APCS HSPB1 MAP1A ALPP SYN3 P4HB DNAJC2 IL1R1
IDE NFKB1 OR52L1 RARB IREB2 LGALS3 SNCB CCL21 UCHL1 CYBRD1 CST3 LRFN5 IZUMO4 LTA CD81 CSF1 CTRL ADAM8 MAP1LC3B H1-0 TMEM119 RAB5A PTPRC RBM8A DNM1
IL1RN C4A GUSB USP19 BAX ERN1 HSPB8 CD63 CFH SSR1 TIA1 LYN MMEL1 CX3CL1 RPL32 NOS1 CALR PIGK GBP2 ITIH4 DNAJC5 UPF3A CXCL13 MT2A CNTF
CASP1 MARK4 TXN CD44 MAP1S PAPSS2 DPYSL2 NCAM1 DICER1 HSPBP1 ANP32A KIF5C HSPA12A IFNB1 CYP46A1 CLPB LMAN2 CD8A FN1 UPF2 EGF HSPH1 CAMK2A COL25A1 PSENEN
CHAT VAMP2 EGR1 CST7 CAPN6 LRRN4 OPRD1 RAB4A POTEF ENTPD5 HMOX1 MT1E DNAJA1 CHI3L1 DHCR24 TRIT1 GLUL MSTN APBB1 NTRK1 APH1A HOGA1 DNAJC4 MPP7 ZNF174
MYD88 GH1 MAGEE2 OMA1 C3AR1 GRIA1 DCTN3 MAOB CAST SYT5 ULK1 HSPB6
